Organism: Canis lupus familiaris
Source: Gene Ontology annotations
Aspect: biological process
Evidence codes: IEA electronic annotation

Genes annotated directly (2):
- LAMP2 (lysosomal associated membrane protein 2): involved in, IEA
- CLU (clusterin): involved in, IEA

GO term: protein targeting to lysosome involved in chaperone-mediated autophagy
The targeting of a protein to the lysosome process in which an input protein binds to a chaperone and subsequently to a lysosomal receptor.
Identifier: GO:0061740
Parent terms: is a protein targeting to lysosome; is a protein targeting to vacuole involved in autophagy; part of chaperone-mediated autophagy
